Naive CD8+ T cell, Blood, Early T-cell progenitor acute lymphoblastic leukemia
Homo sapiens, CellMarker 2.0

Papers: Single-cell RNA-seq reveals developmental plasticity with coexisting oncogenic states and immune evasion programs in ETP-ALL. Blood 2020 (PMID 33227818)
Tissue: Blood
Condition: Early T-cell progenitor acute lymphoblastic leukemia

Marker genes (7):
- CCR7 (C-C motif chemokine receptor 7): experiment (PMID 33227818)
- FOXP1 (forkhead box P1): experiment (PMID 33227818)
- IL7R (interleukin 7 receptor): experiment (PMID 33227818)
- LEF1 (lymphoid enhancer binding factor 1): experiment (PMID 33227818)
- NELL2 (neural EGFL like 2): experiment (PMID 33227818)
- SELL (selectin L): experiment (PMID 33227818)
- TCF7 (transcription factor 7): experiment (PMID 33227818)
